Organism: Candida parapsilosis CDC317
Source: Gene Ontology annotations
Aspect: biological process
Evidence codes: IEA electronic annotation

Genes annotated directly: acts upstream of or within, IEA (34):
- ADAEC (Adaecp)
- APN1 (DNA-(apurinic or apyrimidinic site) lyase)
- APN2 (DNA-(apurinic or apyrimidinic site) lyase)
- CPAR2_101090 (uncharacterized protein)
- CPAR2_102310 (DNA ligase (ATP))
- CPAR2_200750 (uncharacterized protein)
- CPAR2_205740 (E2 SUMO-conjugating protein)
- CPAR2_214110 (TFIIH/NER complex subunit)
- CPAR2_302400 (methylated-DNA--protein-cysteine methyltransferase)
- CPAR2_400080 (uncharacterized protein)
- CPAR2_402350 (translocase)
- CPAR2_406980 (DNA-3-methyladenine glycosylase II)
- CPAR2_501470 (deoxycytidyl transferase)
- CPAR2_502510 (uncharacterized protein)
- CPAR2_800580 (uncharacterized protein)
- CPAR2_803660 (uncharacterized protein)
- CPAR2_807940 (E3 ubiquitin-protein ligase)
- ESC4 (Esc4p)
- LIG4 (DNA ligase (ATP))
- MEC1 (protein kinase)
- MMS22 (Mms22p)
- MPH1 (3'-5' DNA helicase)
- NTG1 (bifunctional N-glycosylase/AP lyase)
- PIF1 (DNA helicase)
- POL1 (DNA-directed DNA polymerase alpha catalytic subunit)
- POL2 (DNA polymerase epsilon catalytic subunit)
- RAD1 (ssDNA endodeoxyribonuclease)
- RAD10 (Rad10p)
- RAD18 (E3 ubiquitin-protein ligase)
- RAD32 (DNA-directed DNA polymerase eta)
- RAD50 (MRX complex DNA-binding subunit)
- RAD52 (recombinase)
- RAD59 (Rad59p)
- SGS1 (ATP-dependent DNA helicase)

Further genes annotated to more specific terms (40):
- CPAR2_101630 (mismatch-specific DNA-glycosylase)
- CPAR2_102180 (uncharacterized protein)
- CPAR2_102960 (uncharacterized protein)
- CPAR2_106370
- CPAR2_204230 (multifunctional nuclease)
- CPAR2_206120 (uncharacterized protein)
- CPAR2_213440 (DNA helicase)
- CPAR2_301080 (uncharacterized protein)
- CPAR2_303960 (E2 ubiquitin-conjugating protein)
- CPAR2_400330 (MutS family protein)
- CPAR2_404610 (uracil-DNA glycosylase)
- CPAR2_405610 (DNA helicase)
- CPAR2_603660 (uncharacterized protein)
- CPAR2_700330 (ATP-dependent 3'-5' DNA helicase)
- CPAR2_800790 (MutS family protein)
- CPAR2_802060 (uncharacterized protein)
- CPAR2_808180 (uncharacterized protein)
- DLH1 (recombinase)
- FPG1 (Fpg1p)
- HYS2 (DNA-directed DNA polymerase delta subunit)
- MCM6 (MCM DNA helicase complex subunit)
- MMS21 (SUMO ligase)
- MRE11 (MRX complex nuclease subunit)
- OGG1 (8-oxoguanine glycosylase)
- POL3 (DNA-directed DNA polymerase delta)
- POL30 (proliferating cell nuclear antigen)
- RAD14 (Rad14p)
- RAD16
- RAD2 (ssDNA endodeoxyribonuclease)
- RAD23 (Rad23p)
- RAD51 (recombinase)
- RAD7 (UV-damaged DNA-binding protein)
- RFC1 (replication factor C subunit 1)
- RFC2 (replication factor C subunit 2)
- RFC3 (replication factor C subunit 3)
- RFC4 (replication factor C subunit 4)
- RFC5 (replication factor C subunit 5)
- RNH35 (ribonuclease H2 catalytic subunit)
- SMC5
- SMC6

GO term: DNA repair
The process of restoring DNA after damage. Genomes are subject to damage by chemical and physical agents in the environment (e.g. UV and ionizing radiations, chemical mutagens, fungal and bacterial toxins, etc.) and by free radicals or alkylating agents endogenously generated in metabolism. DNA is also damaged because of errors during its replication. A variety of different DNA repair pathways have been reported that include direct reversal, base excision repair, nucleotide excision repair, photoreactivation, bypass, double-strand break repair pathway, and mismatch repair pathway.
Identifier: GO:0006281
Parent terms: is a DNA metabolic process; is a DNA damage response
Child terms with annotated genes: recombinational repair (12); DNA synthesis involved in DNA repair (2); base-excision repair (8); nucleotide-excision repair (12); pyrimidine dimer repair (1); mismatch repair (5); double-strand break repair (15); interstrand cross-link repair (8); mitochondrial DNA repair (1); UV-damage excision repair (12)
